Organism: Homo sapiens
Source: MSigDB C2, Enrichment Map gene sets

Genes (6):
- PPP2CA (protein phosphatase 2 catalytic subunit alpha)
- CDK5R1 (cyclin dependent kinase 5 regulatory subunit 1)
- GSK3B (glycogen synthase kinase 3 beta)
- CDK5 (cyclin dependent kinase 5)
- APP (amyloid beta precursor protein)
- CAPNS2 (calpain small subunit 2)

Pathway: BIOCARTA_P35ALZHEIMERS_PATHWAY
